CLDN10-AS1
Homo sapiens, Enrichr library lncHUB lncRNA Co-Expression

Set type: genes whose expression correlates most with the named gene across public RNA-seq samples
Resource: https://amp.pharm.mssm.edu/lnchub/

Genes (100):
BTBD9 CLDN10 ZDHHC21 BEAN1 RGS17 CCNJL SNX30 ERRFI1 SLC35F5 LPCAT1 SCGB3A1 ITGB6 SHISA3 VMP1 TESC CPD LMO7 SEL1L3 EPS8 TNFRSF10A FAM227A CAPN2 ZDHHC9 OSMR CXCL5
OCIAD2 LTA4H WSB1 XAGE1A HNF1B SUGT1 IL37 LTK CAPN8 CDC42SE2 TFPI SLC34A2 SLC6A14 BLID CD200R1L SLC9C1 TAS2R13 PKHD1 TNFRSF10B WFDC13 SLC60A1 CD46 ABCC3 TFAP2D GLS
TMEM92 SDR16C5 MALL PLCH1 SFTA2 SPINT4 MACC1 TNFRSF10C PRKAB1 NAPSA MUC5B WFDC3 DNAH2 SFTPA1 SLC22A31 CFAP221 SGPP2 MCTP2 NFAT5 SPP1 TCIM DPY19L1 CD2AP TMEM62 TNFSF13
ROS1 CTSC KCNQ3 CXCL8 TRAM1 XAGE1B FCHO2 RNF145 XKRX KCNK5 ADGRF1 FGD6 DCBLD2 SFTPB FNDC3B CEACAM6 ITGA3 TREM1 ATP11A ITGA2 TAS2R50 RPS6KA3 MVP CDKL2 WFDC10B
